Fraser syndrome
Homo sapiens, Alliance of Genome Resources disease annotations

A syndrome characterized by cryptophthalmos, syndactyly, ambiguous genitalia, laryngeal and genitourinary malformations, oral clefting, and mental retardation that has material basis in homozygous or compound heterozygous mutation in the FRAS1 gene on chromosome 4q21, the FREM2 gene on chromosome 13q13, or the GRIP1 gene on chromosome 12q14.

Identifier: DOID:0090001
Synonyms: cryptophthalmos-syndactyly syndrome; cryptophthalmos with other malformations
Parent terms: is a autosomal recessive disease; is a cryptophthalmia; is a syndactyly; is a syndrome; is a Urogenital Abnormalities; is a Multiple Abnormalities; is a Respiratory System Abnormalities
Child terms with annotated genes: Fraser syndrome 1 (1); Fraser syndrome 3 (1); Fraser syndrome 2 (1)
Evidence codes: IEA electronic annotation

Associated genes (5):
- FREM3 (FRAS1 related extracellular matrix 3): implicated via orthology, IEA based on Frem3 (Mmu)
- GRIP1 (glutamate receptor interacting protein 1): implicated via orthology, IEA based on Grip1 (Mmu)
- FREM2 (FRAS1 related extracellular matrix 2): implicated via orthology, IEA based on Frem2 (Mmu)
- FREM1 (FRAS1 related extracellular matrix 1): implicated via orthology, IEA based on Frem1 (Mmu)
- FRAS1 (Fraser extracellular matrix complex subunit 1): implicated via orthology, IEA based on Fras1 (Mmu)
